Organism: Homo sapiens
Source: Gene Ontology annotations
Aspect: biological process
Evidence codes: IBA biological aspect of ancestor; IC inferred by curator; TAS traceable author statement

Genes annotated directly (5):
- CES1 (carboxylesterase 1): involved in, IBA
- CES1P1 (carboxylesterase 1 pseudogene 1): involved in, IBA
- MCEE (methylmalonyl-CoA epimerase): involved in, TAS
- PCCA (propionyl-CoA carboxylase subunit alpha): involved in, IC PMID:6765947; IC PMID:8434582
- PCCB (propionyl-CoA carboxylase subunit beta): involved in, IC PMID:6765947

Further genes annotated to more specific terms (2):
ACADS PHYH

GO term: short-chain fatty acid catabolic process
The chemical reactions and pathways resulting in the breakdown of a short-chain fatty acid. A short-chain fatty acid has an aliphatic tail containing fewer than 6 carbons.
Identifier: GO:0019626
Synonyms: short-chain fatty acid breakdown; short-chain fatty acid catabolism; short-chain fatty acid degradation
Parent terms: is a fatty acid catabolic process; is a short-chain fatty acid metabolic process
Child terms with annotated genes: 2-oxobutyrate catabolic process (1); butyrate catabolic process (1)
